Disease: immunodeficiency 91
Species: Homo sapiens
Database: Alliance of Genome Resources disease annotations
Description: A primary immunodeficiency disease that is characterized by both immunodeficiency and recurrent infections, often to viruses or mycobacteria, as well as by hyperinflammation with systemic involvement and that has material basis in homozygous or compound heterozygous mutation in the ZNFX1 gene on chromosome 20q13.
Identifier: DOID:0061061
Synonyms: IMD91; immunodeficiency 91 and hyperinflammation
Parent terms: is a autosomal recessive disease; is a primary immunodeficiency disease
Evidence codes: IAGP association of genotype and phenotype

Associated genes (1):
- ZNFX1 (zinc finger NFX1-type containing 1): implicated, IAGP
